JNKIN7
Homo sapiens, DSigDB

Evidence: kinase inhibitor profiling, MRC panel

Targets (3):
- MAPK8 (mitogen-activated protein kinase 8): 9.0% of control activity at 0.10uM; 4.0% of control activity at 1.00uM
- IRAK1 (interleukin 1 receptor associated kinase 1): 5.0% of control activity at 1.00uM
- MAPK10 (mitogen-activated protein kinase 10): 15.0% of control activity at 0.10uM
